GeneRIF Biological Term Annotations
Organism: Homo sapiens
Source: Harmonizome
Statements describing functions of genes distilled from biomedical publications

DKK1, IL13, SNAI1, TGFB1 (fistulae)
MYC, STAT3 (p2e)
BMP2, MIR133B, MIR208A, MIR499A, SOX6 (mir208)
EZR, IDH1, IDH2, LGALS1 (chondroblastic)
PRDX1, PRDX2, PRDX3, PTGS2, SESN2, SRXN1 (sulfinic)
CEBPA, FLT3, MYC, RARA, SPI1 (t1517)
AMBP, TNFAIP6 (transesterification)
AMY1A, MGAM, PLG, SERPINF2 (starch; The most important reserve polysaccharide found in plants. It is a glucan consisting of amylose and amylopectin. (Chemical Entities of Biological Interest Ontology, CHEBI_28017))
ESR1, F2R, MIR190A (mir190a)
APOA1, APOA2, CYP1B1, MIR181A1, WNT3A (opacification)
MBL2, SFTPA1, SFTPA2, TNFSF8 (spa2)
KRAS, LIF, MGMT (succeed)
ABL1, CD4, ENG, NBN, NEDD8, TNFRSF21 (saxs)
CYP21A2, EGFR, IL6, LEP, NR3C1 (hydrocortisone)
MT-ND3, MT-ND5, MT-ND6 (m14453ga)
ADRB1, GNAS, GNB3, TNFRSF1A (vasovagal)
IFN1@, IFNB1, MUC4, TLR3, TLR9 (verruca)
AMPD1, HFE, HLA-E, JAK2 (donation)
ADH1B, ALDH2 (macrocytosis; condition in which erythrocytes are larger than normal in size (Mammalian Phenotype Ontology, MP_0000248))
ACVR1, AKTIP, NOG (toes)
MYO10, SYNM, TTN, VASP (m10)
SCNN1B, SCNN1G, SLC9A1 (electrolytes)
S100A8, S100A9 (s100a89)
BCL2, ESR1, LDLR, LPL, MYC (pvu)
HSPA8, MAPT (tautau)
ITPR3, PTF1A, SOD1 (climbing)
BPIFA1, SOD1 (plunc)
FGFR3, HRAS (spermatocytic)
MIR375, SHOX2 (mir375shox2)
CCL11, IL5, TGFB1 (stercoralis)
